NPDC1
Homo sapiens, miEAA, NPInter mature

microRNAs (19):
- hsa-miR-103a-2-5p
- hsa-miR-129-2-3p
- hsa-miR-129-5p
- hsa-miR-144-3p
- hsa-miR-199a-5p
- hsa-miR-199b-5p
- hsa-miR-3184-3p
- hsa-miR-324-3p
- hsa-miR-326
- hsa-miR-328-3p
- hsa-miR-330-3p
- hsa-miR-423-5p
- hsa-miR-424-5p
- hsa-miR-485-3p
- hsa-miR-652-3p
- hsa-miR-7-2-3p
- hsa-miR-744-3p
- hsa-miR-760
- hsa-miR-874-3p
